Organism: Bos taurus
Source: Gene Ontology annotations
Aspect: biological process
Evidence codes: IBA biological aspect of ancestor; IEA electronic annotation; ISS sequence or structural similarity

Genes annotated directly (3):
- CTSH (cathepsin H): involved in, ISS
- GDF6 (growth differentiation factor 6): involved in, IBA; IEA
- OSR2 (odd-skipped related transciption factor 2): involved in, ISS

Genes annotated directly: involved in, IEA (9):
SOX17, NKX3-1, FGF10, IRX3, IRX2, SHH, ID3, IRX1, BMP7

Further genes annotated to more specific terms (22):
SIX2 GREM1 AQP2 RET LGR4 CALB1 PTCH1 SALL1 UMOD PKD1 HES1 CD34 FOXJ1 PDGFRB WT1 POU3F3 PAX2 SIX4 SIX1 OSR1 SMO TCF21

GO term: metanephros development
The process whose specific outcome is the progression of the metanephros over time, from its formation to the mature structure. In mammals, the metanephros is the excretory organ of the fetus, which develops into the mature kidney and is formed from the rear portion of the nephrogenic cord. The metanephros is an endocrine and metabolic organ that filters the blood and excretes the end products of body metabolism in the form of urine.
Identifier: GO:0001656
Parent terms: is a kidney development
Child terms with annotated genes: metanephros morphogenesis (11); metanephric mesenchyme development (6); cell proliferation involved in metanephros development (4); metanephric collecting duct development (5); metanephric juxtaglomerular apparatus development (1); metanephric epithelium development (9); metanephric smooth muscle tissue development (1); metanephric nephron development (14); pattern specification involved in metanephros development (3); regulation of metanephric glomerulus development (1)
